Phenotype: Generalized non-motor (absence) seizure
Species: Homo sapiens
Database: Human Phenotype Ontology gene annotations
Description: A generalized non-motor (absence) seizure is a type of a type of dialeptic seizure that is of electrographically generalized onset. It is a generalized seizure characterized by an interruption of activities, a blank stare, and usually the person will be unresponsive when spoken to. Any ictal motor phenomena are minor in comparison to these non-motor features.
Identifier: HP:0002121
Synonyms: Absence seizure; Absence seizures; Brief seizures with staring spells; Generalised non-motor (absence) seizure; Generalised non-motor seizure; Petit mal
Parent terms: is a Generalized-onset seizure; is a Dialeptic seizure; is a Non-motor seizure
Child terms with annotated genes: Atypical absence seizure (38); Typical absence seizure (41); Absence seizure with eyelid myoclonia (2); Myoclonic absence seizure (14)

Genes with this phenotype in their diseases (145):
- RNU4ATAC (RNA, U4atac small nuclear): Microcephalic osteodysplastic primordial dwarfism types I and III (ORPHA:2636, very frequent)
- CACNA1E (calcium voltage-gated channel subunit alpha1 E): Early infantile developmental and epileptic encephalopathy (ORPHA:1934, occasional)
- SLC35A3 (solute carrier family 35 member A3): autism spectrum disorder - epilepsy - arthrogryposis syndrome (OMIM:615553, 2/8); Autism spectrum disorder-epilepsy-arthrogryposis syndrome (ORPHA:370943, occasional)
- CAMK2A (calcium/calmodulin dependent protein kinase II alpha): intellectual developmental disorder, autosomal dominant 53 (OMIM:617798, 1/14)
- SCN9A (sodium voltage-gated channel alpha subunit 9): Genetic epilepsy with febrile seizure plus (ORPHA:36387, frequent)
- PIGT (phosphatidylinositol glycan anchor biosynthesis class T): multiple congenital anomalies-hypotonia-seizures syndrome 3 (OMIM:615398, 1/4); Intellectual disability-seizures-hypophosphatasia-ophthalmic-skeletal anomalies syndrome (ORPHA:369837, occasional)
- NBEA (neurobeachin): neurodevelopmental disorder with or without early-onset generalized epilepsy (OMIM:619157, 5/24)
- GPAA1 (glycosylphosphatidylinositol anchor attachment 1): glycosylphosphatidylinositol biosynthesis defect 15 (OMIM:617810, 1/10)
- PGAP1 (post-GPI attachment to proteins inositol deacylase 1): intellectual disability, autosomal recessive 42 (OMIM:615802, 1/2)
- GLUL (glutamate-ammonia ligase): developmental and epileptic encephalopathy 116 (OMIM:620806, 1/9)
- CASR (calcium sensing receptor): epilepsy, idiopathic generalized, susceptibility to, 8 (OMIM:612899, 2/9)
- MAST3 (microtubule associated serine/threonine kinase 3): developmental and epileptic encephalopathy 108 (OMIM:620115, 7/11)
- LGI1 (leucine rich glioma inactivated 1): Early infantile developmental and epileptic encephalopathy (ORPHA:1934, occasional)
- NUBPL (NUBP iron-sulfur cluster assembly factor, mitochondrial): mitochondrial complex I deficiency, nuclear type 21 (OMIM:618242, 1/1)
- SCN2A (sodium voltage-gated channel alpha subunit 2): Self-limited infantile epilepsy (ORPHA:306, occasional); Genetic epilepsy with febrile seizure plus (ORPHA:36387, frequent); Early infantile developmental and epileptic encephalopathy (ORPHA:1934, occasional)
- GJA5 (gap junction protein alpha 5): chromosome 1q21.1 deletion syndrome (OMIM:612474, 1/21)
- AFG2A (AAA ATPase AFG2A): Microcephaly-intellectual disability-sensorineural hearing loss-epilepsy-abnormal muscle tone syndrome (ORPHA:457351, frequent)
- GNB1 (G protein subunit beta 1): intellectual developmental disorder, autosomal dominant 42 (OMIM:616973, 2/13)
- ARX (aristaless related homeobox): Early infantile developmental and epileptic encephalopathy (ORPHA:1934, occasional)
- GNAO1 (G protein subunit alpha o1): Early infantile developmental and epileptic encephalopathy (ORPHA:1934, occasional)
- RFX7 (regulatory factor X7): intellectual developmental disorder, autosomal dominant 71, with behavioral abnormalities (OMIM:620330, 1/12)
- KIF4A (kinesin family member 4A): intellectual developmental disorder, X-linked 100 (OMIM:300923, 4/5)
- ZBTB18 (zinc finger and BTB domain containing 18): intellectual developmental disorder, autosomal dominant 22 (OMIM:612337, 1/1)
- GABRD (gamma-aminobutyric acid type A receptor subunit delta): Juvenile myoclonic epilepsy (ORPHA:307, occasional); epilepsy, idiopathic generalized, susceptibility to, 10 (OMIM:613060); Genetic epilepsy with febrile seizure plus (ORPHA:36387, frequent)
- PIGQ (phosphatidylinositol glycan anchor biosynthesis class Q): Early infantile developmental and epileptic encephalopathy (ORPHA:1934, occasional)
- CHD2 (chromodomain helicase DNA binding protein 2): developmental and epileptic encephalopathy 94 (OMIM:615369, 1/6); Epilepsy with myoclonic-atonic seizures (ORPHA:1942, frequent)
- RORB (RAR related orphan receptor B): epilepsy, idiopathic generalized, susceptibility to, 15 (OMIM:618357)
- CSTB (cystatin B): Unverricht-Lundborg syndrome (OMIM:254800)
- KCNA1 (potassium voltage-gated channel subfamily A member 1): Early infantile developmental and epileptic encephalopathy (ORPHA:1934, occasional)
- CPA6 (carboxypeptidase A6): Genetic epilepsy with febrile seizure plus (ORPHA:36387, frequent)
- TUBA1A (tubulin alpha 1a): Tubulinopathy-associated dysgyria (ORPHA:467166, occasional)
- MYT1L (myelin transcription factor 1 like): intellectual developmental disorder, autosomal dominant 39 (OMIM:616521, 1/9)
- PCDH19 (protocadherin 19): developmental and epileptic encephalopathy, 9 (OMIM:300088); PCDH19 clustering epilepsy (ORPHA:714652, occasional)
- SMARCA2 (SWI/SNF related BAF chromatin remodeling complex subunit ATPase 2): Nicolaides-Baraitser syndrome (ORPHA:3051, frequent)
- MECP2 (methyl-CpG binding protein 2): intellectual developmental disorder, X-linked, syndromic, Lubs type (OMIM:300260, 1/1)
- CEP85L (centrosomal protein 85L): lissencephaly 10 (OMIM:618873, 1/12)
- CDK13 (cyclin dependent kinase 13): congenital heart defects, dysmorphic facial features, and intellectual developmental disorder (OMIM:617360, 1/7)
- NEUROD2 (neuronal differentiation 2): Early infantile developmental and epileptic encephalopathy (ORPHA:1934, occasional)
- CASK (calcium/calmodulin dependent serine protein kinase): Early infantile developmental and epileptic encephalopathy (ORPHA:1934, occasional)
- FAR1 (fatty acyl-CoA reductase 1): spastic paraparesis-cataracts-speech delay syndrome (OMIM:619338, 2/12)
- GABRA3 (gamma-aminobutyric acid type A receptor subunit alpha3): epilepsy, X-linked 2, with or without impaired intellectual development and dysmorphic features (OMIM:301091, 4/22)
- SLC12A5 (solute carrier family 12 member 5): epilepsy, idiopathic generalized, susceptibility to, 14 (OMIM:616685, 4/9)
- ADPRS (ADP-ribosylserine hydrolase): neurodegeneration, childhood-onset, stress-induced, with variable ataxia and seizures (OMIM:618170, 3/16)
- TRMT10A (tRNA methyltransferase 10A): microcephaly, short stature, and impaired glucose metabolism 1 (OMIM:616033, 1/3)
- PIGM (phosphatidylinositol glycan anchor biosynthesis class M): hypercoagulability syndrome due to glycosylphosphatidylinositol deficiency (OMIM:610293, 2/3)
- SMPD1 (sphingomyelin phosphodiesterase 1): Chronic visceral acid sphingomyelinase deficiency (ORPHA:77293, very rare)
- AP2M1 (adaptor related protein complex 2 subunit mu 1): Epilepsy with myoclonic-atonic seizures (ORPHA:1942, frequent)
- KCNC2 (potassium voltage-gated channel subfamily C member 2): developmental and epileptic encephalopathy 103 (OMIM:619913, 4/8)
- PAK3 (p21 (RAC1) activated kinase 3): intellectual developmental disorder, X-linked 30 (OMIM:300558, 1/5)
- YWHAG (tyrosine 3-monooxygenase/tryptophan 5-monooxygenase activation protein gamma): developmental and epileptic encephalopathy, 56 (OMIM:617665, 1/4)
- CILK1 (ciliogenesis associated kinase 1): Juvenile myoclonic epilepsy (ORPHA:307, occasional); juvenile myoclonic epilepsy 10 (OMIM:617924, 5/13)
- EPM2A (EPM2A glucan phosphatase, laforin): Lafora disease (ORPHA:501, occasional); myoclonic epilepsy of Lafora 1 (OMIM:254780)
- GABRA1 (gamma-aminobutyric acid type A receptor subunit alpha1): Juvenile myoclonic epilepsy (ORPHA:307, occasional); developmental and epileptic encephalopathy, 19 (OMIM:615744, 3/4)
- NSD1 (nuclear receptor binding SET domain protein 1): Sotos syndrome (ORPHA:821, occasional)
- TUBB3 (tubulin beta 3 class III): Tubulinopathy-associated dysgyria (ORPHA:467166, occasional)
- PPP2CA (protein phosphatase 2 catalytic subunit alpha): Houge-Janssens syndrome 3 (OMIM:618354, 1/16)
- STX1B (syntaxin 1B): generalized epilepsy with febrile seizures plus, type 9 (OMIM:616172, 5/29); Genetic epilepsy with febrile seizure plus (ORPHA:36387, frequent)
- SZT2 (SZT2 subunit of KICSTOR complex): developmental and epileptic encephalopathy, 18 (OMIM:615476)
- GRIN1 (glutamate ionotropic receptor NMDA type subunit 1): Early infantile developmental and epileptic encephalopathy (ORPHA:1934, occasional)
- PNKP (polynucleotide kinase 3'-phosphatase): Early infantile developmental and epileptic encephalopathy (ORPHA:1934, occasional)
- GPT2 (glutamic--pyruvic transaminase 2): glutamate pyruvate transaminase 2 deficiency (OMIM:616281, 1/3)
- PHGDH (phosphoglycerate dehydrogenase): 3-phosphoglycerate dehydrogenase deficiency, infantile/juvenile form (ORPHA:79351, occasional)
- ZFX (zinc finger protein X-linked): intellectual developmental disorder, X-linked, syndromic 37 (OMIM:301118, 1/17)
- APC2 (APC regulator of Wnt signaling pathway 2): Sotos syndrome (ORPHA:821, occasional)
- NEDD4L (NEDD4 like E3 ubiquitin protein ligase): periventricular nodular heterotopia 7 (OMIM:617201, 1/7)
- PIGP (phosphatidylinositol glycan anchor biosynthesis class P): Early infantile developmental and epileptic encephalopathy (ORPHA:1934, occasional)
- SYNGAP1 (synaptic Ras GTPase activating protein 1): Epilepsy with myoclonic-atonic seizures (ORPHA:1942, frequent)
- GOSR2 (golgi SNAP receptor complex member 2): muscular dystrophy, congenital, with or without seizures (OMIM:620166, 1/2); progressive myoclonic epilepsy type 6 (OMIM:614018, 3/6)
- CPLX1 (complexin 1): Myoclonic epilepsy of infancy (ORPHA:86909, occasional)
- CACNB4 (calcium voltage-gated channel auxiliary subunit beta 4): Juvenile myoclonic epilepsy (ORPHA:307, occasional); epilepsy, idiopathic generalized, susceptibility to, 9 (OMIM:607682, 1/11)
- DMXL2 (Dmx like 2): Early infantile developmental and epileptic encephalopathy (ORPHA:1934, occasional)
- SLC6A1 (solute carrier family 6 member 1): Proximal 3p25.3 microdeletion syndrome (ORPHA:435638, occasional); epilepsy with myoclonic atonic seizures (OMIM:616421, 8/9); Epilepsy with myoclonic-atonic seizures (ORPHA:1942, frequent)
- EIF4A2 (eukaryotic translation initiation factor 4A2): neurodevelopmental disorder with hypotonia and speech delay, with or without seizures (OMIM:620455, 1/1)
- KCNQ2 (potassium voltage-gated channel subfamily Q member 2): Self-limited infantile epilepsy (ORPHA:306, occasional)
- DOCK7 (dedicator of cytokinesis 7): Early-onset epileptic encephalopathy-cortical blindness-intellectual disability-facial dysmorphism syndrome (ORPHA:411986, occasional)
- TUBB2B (tubulin beta 2B class IIb): Tubulinopathy-associated dysgyria (ORPHA:467166, occasional)
- JRK (Jrk helix-turn-helix protein): Juvenile myoclonic epilepsy (ORPHA:307, occasional)
- RHOBTB2 (Rho related BTB domain containing 2): Early infantile developmental and epileptic encephalopathy (ORPHA:1934, occasional)
- SATB1 (SATB homeobox 1): KOHLSCHUTTER-TONZ SYNDROME-LIKE (OMIM:619229, 4/25)
- HCN1 (hyperpolarization activated cyclic nucleotide gated potassium channel 1): developmental and epileptic encephalopathy, 24 (OMIM:615871, 6/6); generalized epilepsy with febrile seizures plus, type 10 (OMIM:618482); Genetic epilepsy with febrile seizure plus (ORPHA:36387, frequent)
- EZH2 (enhancer of zeste 2 polycomb repressive complex 2 subunit): Weaver syndrome (OMIM:277590, 1/3)
- AFG2B (AAA ATPase AFG2B): neurodevelopmental disorder with hearing loss and spasticity (OMIM:619616, 3/25)
- GTF3C3 (general transcription factor IIIC subunit 3): neurodevelopmental disorder with dysmorphic facies, brain anomalies, and seizures (OMIM:621201, 3/3)
- ALDH5A1 (aldehyde dehydrogenase 5 family member A1): succinic semialdehyde dehydrogenase deficiency (OMIM:271980)
- TBC1D24 (TBC1 domain family member 24): Myoclonic epilepsy of infancy (ORPHA:86909, occasional)
- PRRT2 (proline rich transmembrane protein 2): Self-limited infantile epilepsy (ORPHA:306, occasional); Paroxysmal exertion-induced dyskinesia (ORPHA:98811, frequent); Genetic epilepsy with febrile seizure plus (ORPHA:36387, frequent)
- KCNH5 (potassium voltage-gated channel subfamily H member 5): developmental and epileptic encephalopathy 112 (OMIM:620537, 1/22)
- NTRK2 (neurotrophic receptor tyrosine kinase 2): obesity, hyperphagia, and developmental delay (OMIM:613886, 1/1)
- GRM7 (glutamate metabotropic receptor 7): Early infantile developmental and epileptic encephalopathy (ORPHA:1934, occasional)
- CLCN4 (Cl-/H+ antiporter 4): CLCN4-related X-linked intellectual disability syndrome (ORPHA:485350, occasional)
- MEGF8 (multiple EGF like domains 8): MEGF8-related Carpenter syndrome (OMIM:614976, 1/5)
- DHFR (dihydrofolate reductase): constitutional megaloblastic anemia with severe neurologic disease (OMIM:613839)
- WDR26 (WD repeat domain 26): Intellectual disability-seizures-abnormal gait-facial dysmorphism syndrome (ORPHA:513456, frequent)
- EFHC1 (EF-hand domain containing 1): juvenile myoclonic epilepsy (OMIM:254770, 14/23); Juvenile myoclonic epilepsy (ORPHA:307, occasional); juvenile absence epilepsy 1 (OMIM:607631, 2/2); 1 more
- RAI1 (retinoic acid induced 1): Smith-Magenis syndrome (OMIM:182290, 1/2)
- CDKL5 (cyclin dependent kinase like 5): Early infantile developmental and epileptic encephalopathy (ORPHA:1934, occasional)
- SLC6A11 (solute carrier family 6 member 11): Proximal 3p25.3 microdeletion syndrome (ORPHA:435638, occasional)
- LRRC7 (leucine rich repeat containing 7): autosomal dominant intellectual developmental disorder 77 (OMIM:621415, 1/1)
- KPTN (kaptin, actin binding protein): macrocephaly-developmental delay syndrome (OMIM:615637, 2/9)
- SIK1 (salt inducible kinase 1): Early infantile developmental and epileptic encephalopathy (ORPHA:1934, occasional)
- CAPRIN1 (cell cycle associated protein 1): neurodevelopmental disorder with language impairment, autism, and attention deficit-hyperactivity disorder (OMIM:620782, 2/12)
- PGAP2 (post-GPI attachment to proteins 2): hyperphosphatasia with impaired intellectual development syndrome 3 (OMIM:614207, 1/3)
- CLCN2 (chloride voltage-gated channel 2): Juvenile myoclonic epilepsy (ORPHA:307, occasional); epilepsy, idiopathic generalized, susceptibility to, 11 (OMIM:607628, occasional)
- GRIN2A (glutamate ionotropic receptor NMDA type subunit 2A): Landau-Kleffner syndrome (ORPHA:98818, frequent)
- AFF3 (ALF transcription elongation factor 3): KINSSHIP syndrome (OMIM:619297, 1/18)
- SLC32A1 (solute carrier family 32 member 1): Genetic epilepsy with febrile seizure plus (ORPHA:36387, frequent); Early infantile developmental and epileptic encephalopathy (ORPHA:1934, occasional)
- SCN1B (sodium voltage-gated channel beta subunit 1): Genetic epilepsy with febrile seizure plus (ORPHA:36387, frequent); generalized epilepsy with febrile seizures plus, type 1 (OMIM:604233); Early infantile developmental and epileptic encephalopathy (ORPHA:1934, occasional)
- CACNA2D1 (calcium voltage-gated channel auxiliary subunit alpha2delta 1): developmental and epileptic encephalopathy 110 (OMIM:620149, 2/2)
- CUX2 (cut like homeobox 2): developmental and epileptic encephalopathy, 67 (OMIM:618141, 5/9)
- GABRG2 (gamma-aminobutyric acid type A receptor subunit gamma2): febrile seizures, familial, 8 (OMIM:607681); Genetic epilepsy with febrile seizure plus (ORPHA:36387, frequent)
- SPTAN1 (spectrin alpha, non-erythrocytic 1): DEVELOPMENTAL DELAY WITH OR WITHOUT EPILEPSY (OMIM:620540, 2/21)
- ECM1 (extracellular matrix protein 1): lipoid proteinosis (OMIM:247100, 1/10)
- NFKB2 (nuclear factor kappa B subunit 2): Deficiency in anterior pituitary function-variable immunodeficiency syndrome (ORPHA:293978, occasional)
- TRPM3 (transient receptor potential cation channel subfamily M member 3): neurodevelopmental disorder with hypotonia, dysmorphic facies, and skeletal anomalies, with or without seizures (OMIM:620224, 4/7)
- PPFIA3 (PPFI scaffold protein A3): PPFIA3-related neurodevelopmental disorder (OMIM:621122, 1/1)
- DPM3 (dolichyl-phosphate mannosyltransferase subunit 3, regulatory): muscular dystrophy-dystroglycanopathy type B15 (OMIM:618992, 1/1)
- GLUD1 (glutamate dehydrogenase 1): Hyperinsulinism-hyperammonemia syndrome (ORPHA:35878, frequent)
- NEXMIF (neurite extension and migration factor): X-linked intellectual disability, Cantagrel type (OMIM:300912, 2/8); Epilepsy with myoclonic-atonic seizures (ORPHA:1942, frequent)
- GATAD2B (GATA zinc finger domain containing 2B): Severe intellectual disability-poor language-strabismus-grimacing face-long fingers syndrome (ORPHA:363686, frequent)
- KCNQ3 (potassium voltage-gated channel subfamily Q member 3): Juvenile myoclonic epilepsy (ORPHA:307, occasional); Self-limited infantile epilepsy (ORPHA:306, occasional)
- KCNMA1 (potassium calcium-activated channel subfamily M alpha 1): Generalized epilepsy-paroxysmal dyskinesia syndrome (ORPHA:79137, occasional); generalized epilepsy-paroxysmal dyskinesia syndrome (OMIM:609446, 6/13); Liang-Wang syndrome (OMIM:618729, 2/9)
- ATP6V0C (ATPase H+ transporting V0 subunit c): epilepsy, early-onset, 3, with or without developmental delay (OMIM:620465, 6/6)
- NUS1 (NUS1 dehydrodolichyl diphosphate synthase subunit): intellectual developmental disorder, autosomal dominant 55, with seizures (OMIM:617831, 2/3)
- ATP1A3 (ATPase Na+/K+ transporting subunit alpha 3): developmental and epileptic encephalopathy 99 (OMIM:619606, 1/16)
- SLC25A22 (solute carrier family 25 member 22): Early infantile developmental and epileptic encephalopathy (ORPHA:1934, occasional)
- NGLY1 (N-glycanase 1): Alacrimia-choreoathetosis-liver dysfunction syndrome (ORPHA:404454, occasional)
- LAMA2 (laminin subunit alpha 2): Laminin subunit alpha 2-related congenital muscular dystrophy (ORPHA:258, occasional)
- TRIM8 (tripartite motif containing 8): Early infantile developmental and epileptic encephalopathy (ORPHA:1934, occasional)
- CNKSR2 (connector enhancer of kinase suppressor of Ras 2): intellectual developmental disorder, X-linked, syndromic, Houge type (OMIM:301008, 1/1)
- SCN1A (sodium voltage-gated channel alpha subunit 1): developmental and epileptic encephalopathy, 6A (OMIM:607208, 4/7); developmental and epileptic encephalopathy 6B (OMIM:619317, 3/9); Genetic epilepsy with febrile seizure plus (ORPHA:36387, frequent); 2 more
- MTHFR (methylenetetrahydrofolate reductase): Homocystinuria due to methylene tetrahydrofolate reductase deficiency (ORPHA:395, very rare)
- WWOX (WW domain containing oxidoreductase): developmental and epileptic encephalopathy, 28 (OMIM:616211, 2/26)
- FGF13 (fibroblast growth factor 13): Genetic epilepsy with febrile seizure plus (ORPHA:36387, frequent)
- NHLRC1 (NHL repeat containing E3 ubiquitin protein ligase 1): Lafora disease (ORPHA:501, occasional)
- GJA8 (gap junction protein alpha 8): chromosome 1q21.1 deletion syndrome (OMIM:612474, 1/21)
- ADGRV1 (adhesion G protein-coupled receptor V1): Genetic epilepsy with febrile seizure plus (ORPHA:36387, frequent)
- SLC2A1 (solute carrier family 2 member 1): Paroxysmal exertion-induced dyskinesia (ORPHA:98811, frequent); Epilepsy with myoclonic-atonic seizures (ORPHA:1942, frequent)
- SCN8A (sodium voltage-gated channel alpha subunit 8): Myoclonic epilepsy of infancy (ORPHA:86909, occasional); Self-limited infantile epilepsy (ORPHA:306, occasional); developmental and epileptic encephalopathy, 13 (OMIM:614558, 1/7)
- EHMT1 (euchromatic histone lysine methyltransferase 1): Kleefstra syndrome due to 9q34 microdeletion (ORPHA:96147, frequent); Kleefstra syndrome 1 (OMIM:610253, 4/117)
- CIC (capicua transcriptional repressor): intellectual developmental disorder, autosomal dominant 45 (OMIM:617600, 1/5)
- GDI1 (GDP dissociation inhibitor 1): intellectual developmental disorder, X-linked 41 (OMIM:300849, 1/9)
- SON (SON DNA and RNA binding protein): ZTTK syndrome (ORPHA:500150, occasional)
- ATAD3A (ATPase family AAA domain containing 3A): Harel-Yoon syndrome (OMIM:617183, 2/8)
- GNAI1 (G protein subunit alpha i1): neurodevelopmental disorder with hypotonia, impaired speech, and behavioral abnormalities (OMIM:619854, 5/23)
- GABRB3 (gamma-aminobutyric acid type A receptor subunit beta3): epilepsy, childhood absence, susceptibility to, 5 (OMIM:612269)

Genes in whose patients this phenotype was looked for and not seen (3):
- RNU5B-1 : neurodevelopmental disorder with seizures and joint laxity (OMIM:621302, 0/3)
- SPOUT1 (SPOUT domain containing methyltransferase 1): neurodevelopmental disorder with poor growth, seizures, and brain abnormalities (OMIM:621154, 0/3)
- FDXR (ferredoxin reductase): multiple mitochondrial dysfunctions syndrome 9B (OMIM:620887, 0/1)

Further genes annotated to more specific terms (53):
ADGRG1 ADNP ALDH4A1 ALDH7A1 ALMS1 ARID2 ASAH1 BAIAP2 BCKDK CACNA1A CACNA1H CLPB COL3A1 CRELD1 DARS2 DHDDS DNM1 DOT1L DPM1 DYRK1A EEF1A2 FAM177A1 FBXO28 FZR1 HNRNPC
HNRNPK HNRNPU IFT140 KCNB1 KCNT2 KDM6B KLHL20 LAMB1 MAPK10 MDGA2 MSL2 NADK2 OTUD7A PAFAH1B1 PLPBP PPP2R5C PPP3CA PRMT7 PTPMT1 PUM1 RNU5B-1 SATB2 SETD1B SRPX2 UBE3A
UGGT1 WAC ZEB2
